Organism: Mus musculus (genes given as human orthologs)
Source: Harmonizome dataset Allen Brain Atlas Adult Mouse Brain Tissue Gene Expression Profiles
Set type: tissue
Association: gene-tissue associations by differential expression of gene across tissues
Measurement: gene expression by in situ hybridization

Low expression (71):
- SLC2A9 (solute carrier family 2 member 9)
- RHBG (Rh family B glycoprotein)
- SLC13A1 (solute carrier family 13 member 1)
- SLC26A1 (solute carrier family 26 member 1)
- GNAT2 (G protein subunit alpha transducin 2)
- MIS18BP1 (MIS18 binding protein 1)
- ZDHHC12 (zDHHC palmitoyltransferase 12)
- FFAR2 (free fatty acid receptor 2)
- BATF3 (basic leucine zipper ATF-like transcription factor 3)
- BNIPL (BCL2 interacting protein like)
- RCCD1 (RCC1 domain containing 1)
- MYH7 (myosin heavy chain 7)
- SLC24A1 (solute carrier family 24 member 1)
- FLT3LG (fms related receptor tyrosine kinase 3 ligand)
- SLC6A18 (solute carrier family 6 member 18)
- DSCAM (DS cell adhesion molecule)
- CABYR (calcium binding tyrosine phosphorylation regulated)
- PPP1R3A (protein phosphatase 1 regulatory subunit 3A)
- SLC25A43 (solute carrier family 25 member 43)
- ZNF394 (zinc finger protein 394)
- KISS1R (KISS1 receptor)
- BIRC3 (baculoviral IAP repeat containing 3)
- RHCG (Rh family C glycoprotein)
- NCAPG2 (non-SMC condensin II complex subunit G2)
- CFI (complement factor I)
- SLC39A11 (solute carrier family 39 member 11)
- CLEC4A (C-type lectin domain family 4 member A)
- DNAI7 (dynein axonemal intermediate chain 7)
- TAAR5 (trace amine associated receptor 5)
- CEACAM1 (CEA cell adhesion molecule 1)
- GPR55 (G protein-coupled receptor 55)
- WDR72 (WD repeat domain 72)
- ABCA13 (ATP binding cassette subfamily A member 13)
- MGAM (maltase-glucoamylase)
- DTL (denticleless E3 ubiquitin protein ligase adapter)
- ICAM1 (intercellular adhesion molecule 1)
- ADGRF1 (adhesion G protein-coupled receptor F1)
- CLEC4M (C-type lectin domain family 4 member M)
- ACSM5 (acyl-CoA synthetase medium chain family member 5)
- PRKCA (protein kinase C alpha)
- MYO15A (myosin XVA)
- EHF (ETS homologous factor)
- RPE65 (retinoid isomerohydrolase RPE65)
- P2RY1 (purinergic receptor P2Y1)
- IL13RA2 (interleukin 13 receptor subunit alpha 2)
- LIMK1 (LIM domain kinase 1)
- YDJC (YdjC chitooligosaccharide deacetylase homolog)
- DAPL1 (death associated protein like 1)
- DYNLT5 (dynein light chain Tctex-type family member 5)
- IRF6 (interferon regulatory factor 6)
- BAIAP2L2 (BAR/IMD domain containing adaptor protein 2 like 2)
- LAD1 (ladinin 1)
- CD300LF (CD300 molecule like family member f)
- MOB3A (MOB kinase activator 3A)
- ZNF658 (zinc finger protein 658)
- R3HDML (R3H domain containing like)
- KLRD1 (killer cell lectin like receptor D1)
- PRPS1L1 (phosphoribosyl pyrophosphate synthetase 1 like 1)
- IL18RAP (interleukin 18 receptor accessory protein)
- DNAJB13 (DnaJ heat shock protein family (Hsp40) member B13)
- LSM12 (LSM12 homolog)
- ABCB7 (ATP binding cassette subfamily B member 7)
- IGSF23 (immunoglobulin superfamily member 23)
- MLANA (melan-A)
- HAUS6 (HAUS augmin like complex subunit 6)
- SAMD3 (sterile alpha motif domain containing 3)
- TSGA13 (testis specific 13)
- ZNF551 (zinc finger protein 551)
- PRPF4 (pre-mRNA splicing tri-snRNP complex factor PRPF4)
- LOC730159
- HOXD10 (homeobox D10)

Set: root
The usually underground part of a seed plant body that originates usually from the hypocotyl, functions as an organ of absorption, aeration, and food storage or as a means of anchorage and support, and differs from a stem especially in lacking nodes, buds, and leaves. (BRENDA Tissue and Enzyme Source Ontology, BTO_0001188)
